C3 glomerulonephritis
Homo sapiens, Orphanet rare diseases and associated genes

A histological subtype of C3 glomerulopathy characterized by C3 deposition in renal tissue in the absence or near-absence of immunoglobulin deposits, in a patient with the classic clinical features of glomerulonephritis and the electron microscopic findings of predominant subendothelial, occasionally subepithelial (so-called ''humps''), and intramembranous deposits, but without the typical electron-dense deposits of dense deposit disease.

Identifier: ORPHA:329931
Parent terms: is a C3 glomerulopathy

Associated genes (5):
- CFH (complement factor H): disease-causing germline mutation(s), PMID:17018561
- CFHR1 (complement factor H related 1): disease-causing germline mutation(s), PMID:23728178
- CFHR2 (complement factor H related 2): part of a fusion gene, PMID:31980588
- CFHR3 (complement factor H related 3): part of a fusion gene, PMID:22626820
- CFHR5 (complement factor H related 5): disease-causing germline mutation(s), PMID:20800271 PMID:22503529 PMID:23026947
